Lung v1-L1-Capillary
Homo sapiens, Enrichr library Azimuth 2023

Set type: marker genes of a cell type
Resource: https://azimuth.hubmapconsortium.org/

Genes (9):
BTNL9 CD81 CDC42EP1 CDH5 EPAS1 FLNB NOSTRIN PODXL RAMP3
